Glaucoma hereditary
Homo sapiens, Enrichr library Rare Diseases GeneRIF Gene Lists

Set type: genes associated with a disease
Resource: https://www.ncbi.nlm.nih.gov/gene/about-generif

Genes (44):
ATOH7 BEST1 CAPN5 CARD10 CHRDL1 COL2A1 CTNND1 CYP1B1 EPO F2 F5 FOXC1 FOXE3 GJA8 KERA LMX1B LOXL1 LTBP2 MMP19 MT-ATP6 MT-CO3 MT-ND1 MT-ND4 MT-ND6 MTOR
MYOC OCRL OPA1 OPTN OVOL2 PAX6 PIK3R1 PITX2 PRDM5 PRSS56 SIX6 SLC4A11 SRBD1 TGFBR3 TNF TSC1 TSC2 TTR ZEB1
